Compound: PD086328
Species: Homo sapiens
Database: Probes & Drugs

Targets (7):
- GRIN1 (glutamate ionotropic receptor NMDA type subunit 1): biochemical pActivity 9.1
- GRIN2A (glutamate ionotropic receptor NMDA type subunit 2A): biochemical pActivity 9.1
- GRIN2B (glutamate ionotropic receptor NMDA type subunit 2B): biochemical pActivity 9.1
- GRIN2C (glutamate ionotropic receptor NMDA type subunit 2C): biochemical pActivity 9.1
- GRIN2D (glutamate ionotropic receptor NMDA type subunit 2D): biochemical pActivity 9.1
- GRIN3A (glutamate ionotropic receptor NMDA type subunit 3A): biochemical pActivity 9.1
- GRIN3B (glutamate ionotropic receptor NMDA type subunit 3B): biochemical pActivity 9.1
